microRNA set: regulation of DNA replication (GO:0006275)
Species: Homo sapiens
Database: miEAA, GO Annotations indirect mature

microRNAs (912):
hsa-let-7a-2-3p hsa-let-7a-3p hsa-let-7a-5p hsa-let-7b-3p hsa-let-7b-5p hsa-let-7c-3p hsa-let-7c-5p hsa-let-7e-5p hsa-let-7f-1-3p hsa-let-7f-2-3p hsa-let-7g-3p hsa-miR-1-3p hsa-miR-1-5p hsa-miR-100-5p hsa-miR-101-3p hsa-miR-101-5p hsa-miR-103a-3p hsa-miR-106a-3p hsa-miR-106a-5p hsa-miR-106b-5p hsa-miR-107 hsa-miR-10a-3p hsa-miR-10a-5p hsa-miR-10b-3p hsa-miR-1178-3p
hsa-miR-1182 hsa-miR-1185-1-3p hsa-miR-1185-2-3p hsa-miR-1200 hsa-miR-1202 hsa-miR-1206 hsa-miR-1207-5p hsa-miR-1208 hsa-miR-122-5p hsa-miR-1224-5p hsa-miR-1225-3p hsa-miR-1228-3p hsa-miR-1229-3p hsa-miR-122b-5p hsa-miR-1234-3p hsa-miR-1237-5p hsa-miR-1238-5p hsa-miR-124-3p hsa-miR-1245b-3p hsa-miR-1247-3p hsa-miR-1248 hsa-miR-1249-5p hsa-miR-1255a hsa-miR-1255b-5p hsa-miR-125a-5p
hsa-miR-125b-5p hsa-miR-1262 hsa-miR-127-5p hsa-miR-1273h-5p hsa-miR-1275 hsa-miR-1276 hsa-miR-1277-5p hsa-miR-1279 hsa-miR-128-1-5p hsa-miR-128-2-5p hsa-miR-128-3p hsa-miR-1281 hsa-miR-1285-5p hsa-miR-1286 hsa-miR-129-5p hsa-miR-1294 hsa-miR-1295b-3p hsa-miR-1299 hsa-miR-1301-3p hsa-miR-1302 hsa-miR-1304-3p hsa-miR-1305 hsa-miR-130a-3p hsa-miR-130b-3p hsa-miR-130b-5p
hsa-miR-132-3p hsa-miR-1321 hsa-miR-1322 hsa-miR-1323 hsa-miR-134-5p hsa-miR-135a-3p hsa-miR-136-5p hsa-miR-138-1-3p hsa-miR-138-5p hsa-miR-139-3p hsa-miR-140-5p hsa-miR-141-5p hsa-miR-142-3p hsa-miR-142-5p hsa-miR-143-3p hsa-miR-143-5p hsa-miR-144-3p hsa-miR-145-3p hsa-miR-145-5p hsa-miR-1468-3p hsa-miR-146a-5p hsa-miR-148a-3p hsa-miR-148b-3p hsa-miR-149-3p hsa-miR-149-5p
hsa-miR-151a-3p hsa-miR-151a-5p hsa-miR-152-3p hsa-miR-153-3p hsa-miR-153-5p hsa-miR-155-5p hsa-miR-15a-5p hsa-miR-15b-5p hsa-miR-16-2-3p hsa-miR-16-5p hsa-miR-17-5p hsa-miR-181a-5p hsa-miR-181b-5p hsa-miR-181c-5p hsa-miR-181d-5p hsa-miR-1825 hsa-miR-183-5p hsa-miR-185-3p hsa-miR-185-5p hsa-miR-186-3p hsa-miR-186-5p hsa-miR-188-5p hsa-miR-18a-3p hsa-miR-18a-5p hsa-miR-1908-5p
hsa-miR-1909-5p hsa-miR-191-5p hsa-miR-1910-3p hsa-miR-1910-5p hsa-miR-1914-5p hsa-miR-192-5p hsa-miR-193a-3p hsa-miR-193a-5p hsa-miR-193b-3p hsa-miR-193b-5p hsa-miR-195-3p hsa-miR-195-5p hsa-miR-196a-5p hsa-miR-197-3p hsa-miR-1972 hsa-miR-1976 hsa-miR-19a-3p hsa-miR-19b-3p hsa-miR-200b-3p hsa-miR-200c-3p hsa-miR-202-5p hsa-miR-204-3p hsa-miR-205-5p hsa-miR-206 hsa-miR-20a-5p
hsa-miR-21-5p hsa-miR-210-3p hsa-miR-2114-3p hsa-miR-2114-5p hsa-miR-2115-3p hsa-miR-2115-5p hsa-miR-212-3p hsa-miR-215-3p hsa-miR-215-5p hsa-miR-216a-3p hsa-miR-216a-5p hsa-miR-216b-5p hsa-miR-218-2-3p hsa-miR-218-5p hsa-miR-219a-1-3p hsa-miR-219a-2-3p hsa-miR-219b-3p hsa-miR-219b-5p hsa-miR-22-3p hsa-miR-221-3p hsa-miR-222-3p hsa-miR-223-5p hsa-miR-224-3p hsa-miR-2276-3p hsa-miR-2276-5p
hsa-miR-2277-3p hsa-miR-2392 hsa-miR-23b-3p hsa-miR-24-3p hsa-miR-2467-3p hsa-miR-2467-5p hsa-miR-25-3p hsa-miR-2681-5p hsa-miR-2682-5p hsa-miR-26a-5p hsa-miR-26b-5p hsa-miR-27a-3p hsa-miR-27b-3p hsa-miR-27b-5p hsa-miR-2909 hsa-miR-296-5p hsa-miR-297 hsa-miR-299-5p hsa-miR-29a-3p hsa-miR-29b-3p hsa-miR-29c-3p hsa-miR-301a-3p hsa-miR-301b-3p hsa-miR-302a-3p hsa-miR-302a-5p
hsa-miR-302b-3p hsa-miR-302b-5p hsa-miR-302c-3p hsa-miR-302c-5p hsa-miR-302d-3p hsa-miR-302d-5p hsa-miR-302e hsa-miR-3065-3p hsa-miR-3074-5p hsa-miR-30a-5p hsa-miR-30b-3p hsa-miR-30b-5p hsa-miR-30c-1-3p hsa-miR-30c-2-3p hsa-miR-30c-5p hsa-miR-30d-5p hsa-miR-30e-5p hsa-miR-31-5p hsa-miR-3118 hsa-miR-3119 hsa-miR-3121-3p hsa-miR-3122 hsa-miR-3127-3p hsa-miR-3129-3p hsa-miR-3133
hsa-miR-3135b hsa-miR-3136-5p hsa-miR-3138 hsa-miR-3143 hsa-miR-3145-3p hsa-miR-3146 hsa-miR-3149 hsa-miR-3151-3p hsa-miR-3152-3p hsa-miR-3154 hsa-miR-3155a hsa-miR-3155b hsa-miR-3160-3p hsa-miR-3162-5p hsa-miR-3163 hsa-miR-3164 hsa-miR-3170 hsa-miR-3176 hsa-miR-3177-5p hsa-miR-3179 hsa-miR-3185 hsa-miR-3190-5p hsa-miR-3191-3p hsa-miR-3192-3p hsa-miR-3192-5p
hsa-miR-3194-3p hsa-miR-3194-5p hsa-miR-3195 hsa-miR-3197 hsa-miR-32-3p hsa-miR-32-5p hsa-miR-320a-3p hsa-miR-320b hsa-miR-320e hsa-miR-323a-3p hsa-miR-323a-5p hsa-miR-323b-3p hsa-miR-324-3p hsa-miR-324-5p hsa-miR-330-3p hsa-miR-331-3p hsa-miR-335-3p hsa-miR-335-5p hsa-miR-337-3p hsa-miR-338-5p hsa-miR-33a-3p hsa-miR-33b-3p hsa-miR-340-3p hsa-miR-340-5p hsa-miR-342-3p
hsa-miR-342-5p hsa-miR-345-3p hsa-miR-34a-5p hsa-miR-34b-3p hsa-miR-34b-5p hsa-miR-34c-5p hsa-miR-3605-5p hsa-miR-3613-3p hsa-miR-3613-5p hsa-miR-3614-5p hsa-miR-3622a-5p hsa-miR-363-3p hsa-miR-3646 hsa-miR-3652 hsa-miR-3659 hsa-miR-365a-3p hsa-miR-365b-3p hsa-miR-3660 hsa-miR-3662 hsa-miR-3664-5p hsa-miR-3665 hsa-miR-3666 hsa-miR-3667-5p hsa-miR-367-3p hsa-miR-3671
hsa-miR-3675-5p hsa-miR-3679-3p hsa-miR-3681-3p hsa-miR-3681-5p hsa-miR-3689a-3p hsa-miR-3689b-3p hsa-miR-3689c hsa-miR-3689d hsa-miR-369-3p hsa-miR-3692-3p hsa-miR-3692-5p hsa-miR-370-3p hsa-miR-3714 hsa-miR-371a-3p hsa-miR-371b-3p hsa-miR-372-3p hsa-miR-373-3p hsa-miR-374b-3p hsa-miR-375-3p hsa-miR-376a-5p hsa-miR-376c-3p hsa-miR-377-5p hsa-miR-378a-3p hsa-miR-378a-5p hsa-miR-378b
hsa-miR-378c hsa-miR-378d hsa-miR-378e hsa-miR-378f hsa-miR-378h hsa-miR-378i hsa-miR-382-3p hsa-miR-382-5p hsa-miR-383-3p hsa-miR-3913-5p hsa-miR-3919 hsa-miR-3922-3p hsa-miR-3926 hsa-miR-3928-5p hsa-miR-3934-3p hsa-miR-3941 hsa-miR-3942-5p hsa-miR-3944-5p hsa-miR-3972 hsa-miR-3973 hsa-miR-3976 hsa-miR-410-3p hsa-miR-412-3p hsa-miR-421 hsa-miR-422a
hsa-miR-424-5p hsa-miR-4257 hsa-miR-4258 hsa-miR-4260 hsa-miR-4264 hsa-miR-4274 hsa-miR-4275 hsa-miR-4276 hsa-miR-4279 hsa-miR-4280 hsa-miR-4282 hsa-miR-4283 hsa-miR-4284 hsa-miR-4289 hsa-miR-429 hsa-miR-4294 hsa-miR-4295 hsa-miR-4298 hsa-miR-4299 hsa-miR-4300 hsa-miR-4305 hsa-miR-4306 hsa-miR-431-5p hsa-miR-4310 hsa-miR-4311
hsa-miR-4314 hsa-miR-4316 hsa-miR-4319 hsa-miR-432-5p hsa-miR-4324 hsa-miR-4328 hsa-miR-4423-3p hsa-miR-4423-5p hsa-miR-4425 hsa-miR-4426 hsa-miR-4427 hsa-miR-4430 hsa-miR-4433a-3p hsa-miR-4435 hsa-miR-4436b-5p hsa-miR-4438 hsa-miR-4439 hsa-miR-4443 hsa-miR-4446-3p hsa-miR-4446-5p hsa-miR-4448 hsa-miR-4453 hsa-miR-4454 hsa-miR-4456 hsa-miR-4463
hsa-miR-4477b hsa-miR-4484 hsa-miR-4485-5p hsa-miR-4487 hsa-miR-4488 hsa-miR-4489 hsa-miR-4496 hsa-miR-4499 hsa-miR-449a hsa-miR-449b-5p hsa-miR-449c-5p hsa-miR-4501 hsa-miR-4505 hsa-miR-450a-1-3p hsa-miR-450a-2-3p hsa-miR-4510 hsa-miR-4511 hsa-miR-4513 hsa-miR-4514 hsa-miR-4517 hsa-miR-4520-3p hsa-miR-4522 hsa-miR-4524a-3p hsa-miR-4525 hsa-miR-4526
hsa-miR-4538 hsa-miR-454-3p hsa-miR-454-5p hsa-miR-455-3p hsa-miR-4635 hsa-miR-4638-3p hsa-miR-4639-3p hsa-miR-4642 hsa-miR-4643 hsa-miR-4644 hsa-miR-4646-5p hsa-miR-4647 hsa-miR-4650-5p hsa-miR-4652-3p hsa-miR-4655-5p hsa-miR-4656 hsa-miR-4658 hsa-miR-466 hsa-miR-4660 hsa-miR-4661-3p hsa-miR-4662a-3p hsa-miR-4662a-5p hsa-miR-4662b hsa-miR-4665-3p hsa-miR-4665-5p
hsa-miR-4668-3p hsa-miR-4670-3p hsa-miR-4672 hsa-miR-4676-5p hsa-miR-4678 hsa-miR-4679 hsa-miR-4680-3p hsa-miR-4684-3p hsa-miR-4684-5p hsa-miR-4690-5p hsa-miR-4692 hsa-miR-4694-3p hsa-miR-4696 hsa-miR-4697-5p hsa-miR-4699-3p hsa-miR-4699-5p hsa-miR-4700-3p hsa-miR-4701-3p hsa-miR-4703-5p hsa-miR-4707-3p hsa-miR-4709-3p hsa-miR-4709-5p hsa-miR-4716-3p hsa-miR-4719 hsa-miR-4722-3p
hsa-miR-4728-5p hsa-miR-4729 hsa-miR-4731-5p hsa-miR-4732-3p hsa-miR-4735-5p hsa-miR-4736 hsa-miR-4739 hsa-miR-4747-3p hsa-miR-4751 hsa-miR-4753-3p hsa-miR-4753-5p hsa-miR-4755-5p hsa-miR-4756-3p hsa-miR-4756-5p hsa-miR-4758-5p hsa-miR-4759 hsa-miR-4760-5p hsa-miR-4761-3p hsa-miR-4762-5p hsa-miR-4763-3p hsa-miR-4763-5p hsa-miR-4766-3p hsa-miR-4768-5p hsa-miR-4770 hsa-miR-4772-3p
hsa-miR-4775 hsa-miR-4777-3p hsa-miR-4777-5p hsa-miR-4778-5p hsa-miR-4781-3p hsa-miR-4782-5p hsa-miR-4789-3p hsa-miR-4789-5p hsa-miR-4793-3p hsa-miR-4795-3p hsa-miR-4797-5p hsa-miR-4803 hsa-miR-484 hsa-miR-485-3p hsa-miR-487a-5p hsa-miR-487b-5p hsa-miR-491-3p hsa-miR-493-5p hsa-miR-494-3p hsa-miR-497-5p hsa-miR-5001-3p hsa-miR-5003-3p hsa-miR-5004-5p hsa-miR-5006-3p hsa-miR-5007-3p
hsa-miR-5008-3p hsa-miR-5009-3p hsa-miR-500a-3p hsa-miR-500b-3p hsa-miR-5010-3p hsa-miR-5010-5p hsa-miR-5011-5p hsa-miR-503-5p hsa-miR-504-3p hsa-miR-5047 hsa-miR-505-3p hsa-miR-505-5p hsa-miR-508-5p hsa-miR-5088-3p hsa-miR-5088-5p hsa-miR-510-3p hsa-miR-511-5p hsa-miR-513a-5p hsa-miR-513c-5p hsa-miR-514b-5p hsa-miR-515-3p hsa-miR-516b-5p hsa-miR-5186 hsa-miR-5187-3p hsa-miR-518a-5p
hsa-miR-518d-5p hsa-miR-518e-5p hsa-miR-518f-5p hsa-miR-5190 hsa-miR-5192 hsa-miR-519a-3p hsa-miR-519a-5p hsa-miR-519b-3p hsa-miR-519b-5p hsa-miR-519c-3p hsa-miR-519c-5p hsa-miR-519e-3p hsa-miR-520a-3p hsa-miR-520b-3p hsa-miR-520c-3p hsa-miR-520c-5p hsa-miR-520d-3p hsa-miR-520d-5p hsa-miR-520e-3p hsa-miR-522-3p hsa-miR-522-5p hsa-miR-523-5p hsa-miR-524-5p hsa-miR-526a-5p hsa-miR-526b-5p
hsa-miR-527 hsa-miR-539-3p hsa-miR-542-3p hsa-miR-543 hsa-miR-544b hsa-miR-545-3p hsa-miR-545-5p hsa-miR-548a-5p hsa-miR-548ab hsa-miR-548ac hsa-miR-548ad-5p hsa-miR-548ae-5p hsa-miR-548ag hsa-miR-548ai hsa-miR-548aj-5p hsa-miR-548ak hsa-miR-548am-5p hsa-miR-548an hsa-miR-548ap-5p hsa-miR-548aq-5p hsa-miR-548ar-5p hsa-miR-548as-3p hsa-miR-548as-5p hsa-miR-548au-5p hsa-miR-548av-3p
hsa-miR-548aw hsa-miR-548ay-5p hsa-miR-548az-5p hsa-miR-548b-5p hsa-miR-548ba hsa-miR-548bb-3p hsa-miR-548bb-5p hsa-miR-548c-3p hsa-miR-548c-5p hsa-miR-548d-3p hsa-miR-548d-5p hsa-miR-548e-5p hsa-miR-548f-5p hsa-miR-548g-3p hsa-miR-548g-5p hsa-miR-548h-3p hsa-miR-548h-5p hsa-miR-548i hsa-miR-548j-5p hsa-miR-548l hsa-miR-548o-3p hsa-miR-548o-5p hsa-miR-548p hsa-miR-548q hsa-miR-548s
hsa-miR-548t-5p hsa-miR-548u hsa-miR-548w hsa-miR-548x-5p hsa-miR-548y hsa-miR-548z hsa-miR-549a-3p hsa-miR-553 hsa-miR-5571-5p hsa-miR-5572 hsa-miR-5579-3p hsa-miR-558 hsa-miR-5580-5p hsa-miR-5581-3p hsa-miR-5582-3p hsa-miR-5582-5p hsa-miR-5583-3p hsa-miR-5583-5p hsa-miR-5584-5p hsa-miR-5588-3p hsa-miR-559 hsa-miR-5590-3p hsa-miR-5591-5p hsa-miR-562 hsa-miR-564
hsa-miR-568 hsa-miR-5681b hsa-miR-5682 hsa-miR-5683 hsa-miR-5689 hsa-miR-5692a hsa-miR-5693 hsa-miR-5696 hsa-miR-5698 hsa-miR-570-3p hsa-miR-570-5p hsa-miR-5706 hsa-miR-571 hsa-miR-574-5p hsa-miR-575 hsa-miR-5787 hsa-miR-579-3p hsa-miR-582-3p hsa-miR-582-5p hsa-miR-583 hsa-miR-584-5p hsa-miR-585-5p hsa-miR-586 hsa-miR-589-3p hsa-miR-590-3p
hsa-miR-606 hsa-miR-607 hsa-miR-6071 hsa-miR-6079 hsa-miR-6081 hsa-miR-6086 hsa-miR-6088 hsa-miR-6090 hsa-miR-6126 hsa-miR-6127 hsa-miR-6129 hsa-miR-6130 hsa-miR-6132 hsa-miR-6133 hsa-miR-6134 hsa-miR-615-3p hsa-miR-616-3p hsa-miR-619-5p hsa-miR-627-5p hsa-miR-630 hsa-miR-636 hsa-miR-637 hsa-miR-649 hsa-miR-6499-3p hsa-miR-6500-3p
hsa-miR-6501-3p hsa-miR-6501-5p hsa-miR-6504-3p hsa-miR-6506-5p hsa-miR-6507-5p hsa-miR-6509-3p hsa-miR-651-3p hsa-miR-6510-5p hsa-miR-6511a-5p hsa-miR-6512-3p hsa-miR-6512-5p hsa-miR-6513-5p hsa-miR-6515-5p hsa-miR-6516-3p hsa-miR-6516-5p hsa-miR-654-3p hsa-miR-657 hsa-miR-661 hsa-miR-663a hsa-miR-663b hsa-miR-664b-3p hsa-miR-670-5p hsa-miR-671-5p hsa-miR-6720-5p hsa-miR-6722-5p
hsa-miR-6724-5p hsa-miR-6726-5p hsa-miR-6727-3p hsa-miR-6731-5p hsa-miR-6736-3p hsa-miR-6736-5p hsa-miR-6737-3p hsa-miR-6742-3p hsa-miR-6747-3p hsa-miR-675-3p hsa-miR-6750-5p hsa-miR-6751-5p hsa-miR-6754-3p hsa-miR-6756-3p hsa-miR-6757-5p hsa-miR-6760-3p hsa-miR-6760-5p hsa-miR-6762-3p hsa-miR-6764-3p hsa-miR-6765-5p hsa-miR-6768-3p hsa-miR-6769a-3p hsa-miR-6770-5p hsa-miR-6773-3p hsa-miR-6773-5p
hsa-miR-6776-5p hsa-miR-6777-5p hsa-miR-6778-3p hsa-miR-6779-5p hsa-miR-6780a-5p hsa-miR-6785-5p hsa-miR-6787-3p hsa-miR-6787-5p hsa-miR-6788-5p hsa-miR-6789-3p hsa-miR-6790-3p hsa-miR-6790-5p hsa-miR-6791-3p hsa-miR-6793-3p hsa-miR-6794-3p hsa-miR-6794-5p hsa-miR-6795-5p hsa-miR-6796-3p hsa-miR-6797-5p hsa-miR-6799-5p hsa-miR-6800-3p hsa-miR-6801-5p hsa-miR-6802-3p hsa-miR-6803-5p hsa-miR-6806-3p
hsa-miR-6807-5p hsa-miR-6808-5p hsa-miR-6809-3p hsa-miR-6816-3p hsa-miR-6817-3p hsa-miR-6820-3p hsa-miR-6821-3p hsa-miR-6822-3p hsa-miR-6822-5p hsa-miR-6823-3p hsa-miR-6824-3p hsa-miR-6825-5p hsa-miR-6827-5p hsa-miR-6828-3p hsa-miR-6828-5p hsa-miR-6829-3p hsa-miR-6829-5p hsa-miR-6830-3p hsa-miR-6832-3p hsa-miR-6833-3p hsa-miR-6834-3p hsa-miR-6835-3p hsa-miR-6836-3p hsa-miR-6836-5p hsa-miR-6837-3p
hsa-miR-6838-5p hsa-miR-6840-5p hsa-miR-6844 hsa-miR-6846-5p hsa-miR-6848-5p hsa-miR-6849-3p hsa-miR-6849-5p hsa-miR-6851-5p hsa-miR-6854-5p hsa-miR-6855-3p hsa-miR-6855-5p hsa-miR-6857-3p hsa-miR-6858-3p hsa-miR-6864-5p hsa-miR-6866-3p hsa-miR-6867-5p hsa-miR-6869-5p hsa-miR-6870-3p hsa-miR-6871-5p hsa-miR-6872-3p hsa-miR-6873-3p hsa-miR-6873-5p hsa-miR-6877-5p hsa-miR-6878-5p hsa-miR-6879-3p
hsa-miR-6880-5p hsa-miR-6883-3p hsa-miR-6883-5p hsa-miR-6887-5p hsa-miR-6889-5p hsa-miR-6890-3p hsa-miR-6893-3p hsa-miR-6893-5p hsa-miR-6894-3p hsa-miR-6894-5p hsa-miR-7-5p hsa-miR-7106-5p hsa-miR-7107-5p hsa-miR-7108-5p hsa-miR-7109-5p hsa-miR-7110-3p hsa-miR-7150 hsa-miR-7151-3p hsa-miR-7153-3p hsa-miR-7155-5p hsa-miR-7157-3p hsa-miR-7157-5p hsa-miR-7160-5p hsa-miR-7161-5p hsa-miR-744-3p
hsa-miR-744-5p hsa-miR-7515 hsa-miR-758-3p hsa-miR-758-5p hsa-miR-766-3p hsa-miR-767-3p hsa-miR-767-5p hsa-miR-769-3p hsa-miR-7702 hsa-miR-7703 hsa-miR-7705 hsa-miR-7844-5p hsa-miR-7847-3p hsa-miR-7851-3p hsa-miR-7856-5p hsa-miR-7973 hsa-miR-7977 hsa-miR-7978 hsa-miR-8060 hsa-miR-8061 hsa-miR-8066 hsa-miR-8068 hsa-miR-8069 hsa-miR-8070 hsa-miR-8071
hsa-miR-8078 hsa-miR-8080 hsa-miR-8081 hsa-miR-8084 hsa-miR-8085 hsa-miR-8087 hsa-miR-8088 hsa-miR-8485 hsa-miR-873-3p hsa-miR-876-3p hsa-miR-877-3p hsa-miR-877-5p hsa-miR-885-5p hsa-miR-887-5p hsa-miR-888-3p hsa-miR-889-3p hsa-miR-891a-3p hsa-miR-891a-5p hsa-miR-892b hsa-miR-9-3p hsa-miR-920 hsa-miR-924 hsa-miR-92a-1-5p hsa-miR-92a-3p hsa-miR-92b-3p
hsa-miR-93-3p hsa-miR-93-5p hsa-miR-940 hsa-miR-941 hsa-miR-942-5p hsa-miR-943 hsa-miR-9500 hsa-miR-96-3p hsa-miR-98-3p hsa-miR-98-5p hsa-miR-99a-5p hsa-miR-99b-5p
